Organism: Homo sapiens
Source: ChEA3 tissue library, endocrine glands
Content: genes co-expressed with the factor in samples of this tissue

Co-expressed genes (300):
ERICH3, SMIM45, SLC17A4, AC004019.10, CTD-2313D3.1, CD46P1, ELOBP1, TRIM10, MEIKIN, TSPO2, CCRL2, RP11-428F18.2, MTCYBP22, TMIE, RP11-76H14.2, BTNL2, CA8, SEMG2, TRBV5-1, CT45A6, ARG1, AC136612.1, RP11-42O15.2, EEF1A1P27, RP11-47F1.1,
COPS8P2, RP11-350E12.5, CIBAR1P1, PDCL2, RP11-363H12.1, RP11-700F16.2, CTC-756D1.1, RHAG, GS1-542M4.3, H3C4, RAD17P1, CR1L, SERPINI1, HNRNPA1P41, VN1R48P, EPB42, CLIC4P1, SPTA1, HIGD1AP16, GPHA2, DMRTB1, FTLP15, SLC25A38P1, GYPB, BPGM,
NOL4, RPL12P30, ABCC13, FRG1FP, CRIP3, TMCC2, TMCO5B, RP11-147K6.1, AC005086.1, RP11-791G16.2, PTGES3P3, SLC22A4, PHOSPHO1, SMIM5, EFCAB8, IPO8P1, HBM, SDCBPP3, KLHL34, GYPA, RP11-1018J11.1, AC019129.1, ESX1, LINC03040, CCDC174,
ABCG2, GPR22, RP1-102E24.1, PAX4, HMBS, NKD2, TTBK1, RP11-64D22.1, RP11-347H15.5, H1-12P, RPLP0P7, DPCD, ASAH2, ACTG1P21, ZNF23, ELAVL3, RPL7P24, ST6GALNAC1, AL031664.1, UBBP5, TCEAL6, NFE2, DYDC2, ZCWPW1, CT47A12,
AC074121.4, ZNF746, ERMAP, DPM2, IBA57, RP11-270C12.3, RP11-402J6.3, GRAP2, GIP, TCP11L2, NLRP7, GSKIP, VCF2, LYL1, ICAM4, PIM1, RP1-99E18.2, NKPD1, RPL30P4, INTS6L, NPM1P39, NDUFB4P11, H2AZP3, AHSP, FTH1P20,
IQCF1, CISD2, HOXB13, AIRE, RP11-134E15.2, SIRT7, OR8B5P, SMIM1, NPM1P25, RP11-82H13.2, SLC8A2, RSPH9, SACK1E, NPRL3, FAM182B, ACTBP1, VWCE, RP11-218E15.1, FAM162B, RPL13AP25, ACSL6, GPR146, ZNF560, MAP2K3, MLLT3,
RNF19A, CYP1A2, TUBBP6, AC007040.11, ZNF732, USP15, FECH, RP11-55K22.2, CCNYL2, RPS3AP25, SLC6A9, TERF2IP, YPEL3, HECTD3, ZMYM6, MOSPD1, WDR46, NPFF, ACHE, GYPE, ZNF517, RP11-254A17.1, DYNC1LI1, GAB1, TNRC18P3,
CAGE1, SOX6, ARL4AP1, GABARAPL2, SEPSECS, SULT1C5P, RP3-507I15.1, CYP4X1, TMEM200B, PPIAP31, RP11-364B6.2, RP11-548H18.2, HBQ1, ERICH1, MPP1, DCAF12, ANKRD9, GID8, CTD-3092A11.1, SLC4A1, FBXO9, CNGB1, USP32P2, AL513412.1, OSBP2,
ZNF534, HERC2P9, RAB3IL1, GATA1, ATOSB, SORBS1, ZNF501, XPO7, NMUR1, RPL31P11, RP3-468K18.7, PPP2R2C, AC074141.3, SDE2, RP13-492C18.2, CCDC13, TRAPPC6B, USP6, CNNM1, KCNN2, TBCC, ZNF80, ZNRD2, OR4A14P, RPLP1P6,
NUDT11, CEP250, AC092155.1, BCL2L1, RP11-571F15.2, NPIPB11, ASB7, CTC-340A15.1, RANBP10, RBP7, ANKRD55, BMP2K, F2RL2, TAT, MOB1B, MORN4, CASP10, MYH6, PRORY, MED21, DCUN1D1, ARL4A, CYP4F62P, CCDC66, CALB1,
CCNDBP1, TRIM23, CHURC1, BRD9, TMEM131L, PDCD2, KSR2, CENPS-CORT, MIGA1, CDX1, ELOA2, ACTL11P, ACSBG1, SLC25A37, RP11-466F5.6, DCK, RUNDC3A, RP3-454G6.2, OTC, NFIX, MARCHF2, PPIAL4G, CD300E, KRIT1, RTCB,
SVBP, CNTD1, GRIN2B, ASF1A, SHD, PIM2, PRR5-ARHGAP8, SLC7A3, RNF182, IGSF9, HIGD1A, EDA2R, RP11-570G20.1, FLACC1, CCDC38, TRIM71, TUSC2, CEACAM22P, HERC2P2, COL19A1, HSPB9, RILP, MAU2, H2BC19P, DPEP3

Transcription factor: HOXB5 (homeobox B5)
